Extramedullary Plasmacytoma
Homo sapiens, DisGeNET, all sources

UMLS: C0278619
Class: Neoplastic Process

Score below 0.1, mostly text-mined (15):
- NCAM1 (neural cell adhesion molecule 1)
- ALK (ALK receptor tyrosine kinase)
- ANGPT1 (angiopoietin 1)
- CDKN2A (cyclin dependent kinase inhibitor 2A)
- CLTC (clathrin heavy chain)
- ENG (endoglin)
- FN1 (fibronectin 1)
- IL6 (interleukin 6)
- NOTCH3 (notch receptor 3)
- PECAM1 (platelet and endothelial cell adhesion molecule 1)
- SPARC (secreted protein acidic and cysteine rich)
- TEK (TEK receptor tyrosine kinase)
- TP53 (tumor protein p53)
- CXCR4 (C-X-C motif chemokine receptor 4)
- PRM3 (protamine 3)
